Relations of Homo sapiens ATG2A in curated interaction databases, through Pathway Commons

ATG2A interacts with AAAS (IntAct) [PMID 31412244]; ABHD12 (IntAct) [PMID 31412244]; AKAP1 (IntAct) [PMID 31412244]; ALDH3A2 (IntAct) [PMID 31412244]; ANKLE2 (IntAct) [PMID 31412244]; ARF6 (BioGRID) [PMID 34079125]; ARFGAP1 (IntAct) [PMID 31412244]; ATAD3B (IntAct) [PMID 31412244]; ATG2B (IntAct/BioGRID) [PMID 20562859]; ATG9A (IntAct) [PMID 31412244]; ATP13A1 (IntAct) [PMID 31412244]; ATP2B4 (IntAct) [PMID 31412244]; ATP2C1 (IntAct) [PMID 31412244]; ATP6V0A1 (IntAct) [PMID 31412244]; ATP6V0D1 (IntAct) [PMID 31412244]; BABAM2 (IntAct/BioGRID) [PMID 19615732]; CAMLG (IntAct) [PMID 31412244]; CDKAL1 (IntAct) [PMID 31412244]; CENPH (IntAct) [PMID 31412244]; CHCHD3 (IntAct) [PMID 31412244]; CHCHD6 (IntAct) [PMID 31412244]; CLCC1 (IntAct) [PMID 31412244]; COMT (IntAct) [PMID 31412244]; CPEB2 (BioGRID) [PMID 22157746]; DCAF4 (BioGRID) [PMID 30945288].
ATG2A interacts with DHRS7 (IntAct) [PMID 31412244]; DIABLO (IntAct) [PMID 31412244]; DNAJB1 (IntAct/BioGRID) [PMID 20562859]; DNAJC11 (IntAct) [PMID 31412244]; DNAJC7 (IntAct/BioGRID) [PMID 20562859]; DNM1L (IntAct) [PMID 31412244]; DYNC1LI2 (BioGRID) [PMID 28718761]; EDEM1 (BioGRID) [PMID 32423001]; EMC1 (IntAct) [PMID 31412244]; EMC3 (IntAct) [PMID 31412244]; EMC4 (IntAct) [PMID 31412244]; EMC8 (IntAct) [PMID 31412244]; EPHX1 (IntAct) [PMID 31412244]; ESR2 (IntAct) [PMID 21182203]; ESYT2 (IntAct) [PMID 31412244]; FAF2 (IntAct) [PMID 31412244]; FAM114A2 (IntAct) [PMID 31412244]; FKBP8 (IntAct) [PMID 31412244]; GABARAP (IntAct) [PMID 20562859]; GABARAPL1 (IntAct/BioGRID) [PMID 20562859]; GABARAPL2 (IntAct) [PMID 20562859]; GHDC (IntAct) [PMID 31412244]; GOLGA5 (IntAct) [PMID 31412244]; GOSR1 (IntAct) [PMID 31412244]; H2AC18 (BioGRID) [PMID 35271311].
ATG2A interacts with H2AC19 (BioGRID) [PMID 35271311]; H2BC9 (IntAct/BioGRID) [PMID 30021884]; HGH1 (BioGRID) [PMID 20562859]; HOOK1 (BioGRID) [PMID 28718761]; HOOK3 (BioGRID) [PMID 28718761]; IMMT (IntAct) [PMID 31412244]; LEMD3 (IntAct) [PMID 31412244]; LNPK (IntAct) [PMID 31412244]; MAGED2 (IntAct/BioGRID) [PMID 20562859]; MAP1LC3A (IntAct/BioGRID) [PMID 35044719]; MAP1LC3B (IntAct/BioGRID) [PMID 20562859, 31006538]; MAP1LC3C (IntAct) [PMID 20562859]; MARCHF5 (IntAct) [PMID 31412244]; MCL1 (IntAct) [PMID 31412244]; MCU (IntAct) [PMID 31412244]; MEOX2 (BioGRID) [PMID 32296183]; MMGT1 (IntAct) [PMID 31412244]; MOSPD2 (IntAct) [PMID 31412244]; MTCH2 (IntAct) [PMID 31412244]; MTX2 (IntAct) [PMID 31412244]; NDC1 (IntAct) [PMID 31412244]; NUP210 (IntAct) [PMID 31412244]; OCIAD1 (IntAct) [PMID 31412244]; OPTN (BioGRID) [PMID 31723608]; OSBPL8 (IntAct) [PMID 31412244].
ATG2A interacts with OSBPL9 (IntAct) [PMID 31412244]; OTULINL (BioGRID) [PMID 31056421]; PEX19 (IntAct) [PMID 31412244]; PHB1 (IntAct) [PMID 31412244]; PHB2 (BioGRID) [PMID 20562859]; QSOX2 (IntAct) [PMID 31412244]; RAB3B (BioGRID) [PMID 34079125]; RAB3GAP1 (IntAct) [PMID 31412244]; RAB4A (BioGRID) [PMID 34079125]; RAB5C (BioGRID) [PMID 34079125]; RAB7A (BioGRID) [PMID 34432599]; RAB9A (BioGRID) [PMID 34079125]; RFTN1 (IntAct/BioGRID) [PMID 28514442, 33961781]; RIGI (BioGRID) [PMID 32513696]; S100A6 (BioGRID) [PMID 33961781]; SAMM50 (IntAct) [PMID 31412244]; SEC24B (IntAct) [PMID 31412244]; SLC27A4 (IntAct) [PMID 31412244]; SMC1A (IntAct/BioGRID) [PMID 20562859]; SNAP29 (IntAct) [PMID 31412244]; SOAT1 (IntAct) [PMID 31412244]; SPAG9 (IntAct) [PMID 31412244]; SPTLC2 (IntAct) [PMID 31412244]; STIM1 (IntAct) [PMID 31412244]; STX5 (IntAct) [PMID 31412244].
ATG2A interacts with STXBP3 (IntAct) [PMID 31412244]; SURF4 (IntAct) [PMID 31412244]; SYAP1 (IntAct) [PMID 31412244]; TDRKH (IntAct) [PMID 31412244]; TM9SF3 (IntAct) [PMID 31412244]; TMEM132A (IntAct/BioGRID) [PMID 26496610]; TMEM205 (IntAct) [PMID 31412244]; TMEM43 (IntAct) [PMID 31412244]; TOMM40 (IntAct) [PMID 31412244]; TOP3B (BioGRID) [PMID 35748872]; TOR1AIP2 (IntAct) [PMID 31412244]; TPD52L2 (IntAct) [PMID 31412244]; TRIM25 (BioGRID) [PMID 29117863]; UBTD1 (BioGRID) [PMID 33961781]; VIRMA (BioGRID) [PMID 29507755]; WAPL (IntAct/BioGRID) [PMID 26496610]; WDR45 (IntAct/BioGRID) [PMID 20562859, 30185561, 31412244, 34368840]; WIPI1 (IntAct/BioGRID) [PMID 20562859]; XPO1 (BioGRID) [PMID 26673895]; ZMPSTE24 (IntAct) [PMID 31412244].